Organism: Aspergillus nidulans FGSC A4
Source: Gene Ontology annotations
Aspect: biological process
Evidence codes: IBA biological aspect of ancestor

Genes annotated directly (2):
- ANIA_04904 (anion exchange family protein): involved in, IBA
- ANIA_00218 (anion exchange family protein): involved in, IBA

GO term: borate transport
The directed movement of borate into, out of or within a cell, or between cells, by means of some agent such as a transporter or pore. Borate is the anion (BO3)3-; boron is a group 13 element, with properties which are borderline between metals and non-metals.
Identifier: GO:0046713
Parent terms: is a inorganic anion transport
Child terms with annotated genes: borate transmembrane transport (1)
